# ZNF836 (zinc finger protein 836)

Organism: Homo sapiens
Source: ChEA3 tissue library, prostate
Content: genes co-expressed with the factor in samples of this tissue

Co-expressed genes (300):
ZNF616, HYCC2, ZNF197, RP11-255E6.5, MMAA, ACVR2A, CDC42EP3P1, AC006499.7, RP11-775J23.2, NDUFB5P1, PLGLB1, METTL14, LRP1B, ZNF14, DPPA3, RPS15AP16, DNAJB8, RPL23AP50, OR8I1P, OR9H1, B4GALT4, LY6G6E, CYP11B1, DYNAP, CEACAM3,
CREB1, RP11-384A12.1, BRI3BPP1, RP11-841C19.1, CBX3P3, OR4G2P, RP11-483E23.9, FAM106DP, RP11-512N21.1, FAM74A4, CTD-3145H4.1, SCN10A, ZNF355P, OR5I1, RP11-255H23.2, OR7E158P, RP4-560B9.6, FBXW7, PHKBP1, LECT2, RP5-967N21.2, ZNF72BP, KIR2DP1, RP11-762B21.5, AC008694.3,
CCDC66, RP11-68L18.2, CTD-2299I21.1, SLC25A3P1, SPATA31B1P, GPATCH2, OR6M3P, OR2N1P, RP11-440D17.6, RP3-388M5.8, RP11-342F21.1, RPS7P2, KB-1433G4.1, OR2J3, OR5BR1P, KRT128P, ZKSCAN8P2, RP11-72M10.5, TAS1R2, OR5H14, CARS1P2, RP11-1277H1.3, OR10J1, OR5M8, RP11-11N6.1,
MTND1P35, ZNF724, ZNF549, OR6C65, OR9G4, RP11-38O23.3, OR5M10, SYNPR, ZNF548, TAS2R7, RP11-1267H10.2, MTCO2P9, OR5M1, RP11-122C5.2, RP11-359P18.7, LYPLA1P1, CTB-88F18.2, TMF1, ZNF28, RP11-97F8.1, RP11-232D9.2, FCF1P1, NOS2P2, KRT8P27, RP11-496I2.8,
RPS27P5, SALL1P1, OR1D4, OR6D1P, SPOPL, OR9G3P, HMGN1P16, RP11-505K1.1, RP11-572P18.2, RP11-524L6.3, RP11-463H24.1, RP11-564C24.1, AC114783.1, AC119403.1, OR10Q2P, CTD-2267D19.7, OR4A16, PABPC1P5, ULK4, IKZF2, SLC17A6, RP11-250H24.6, ZNF654, CLPTM1LP1, RP11-388E23.4,
OR56A3, GALNTL5, RP11-377H23.1, RP11-321E2.7, CDY22P, CTHRC1P1, RP11-748L13.7, RP1-172I22.1, TAS2R60, MOB1AP1, EPC1, EIF4E1B, GIGYF2, HMGB3P12, SRRM1P2, CHCHD2P4, RP11-392L5.2, LL22NC03-123E1.5, ZNF134, OR2M5, DRC11L, OR2T12, RP11-497J7.2, IL17F, NMUR1,
KCNA1, OR5H15, PDCL3P7, LINC02914, CENPUP1, RP11-719N22.1, RPL23AP93, TPRG1, SCAND3P1, RP11-448N11.3, BEST3, RPL36P18, MS4A5, IRF5P1, AC010153.3, RP11-286H14.2, RP11-156F23.2, FLT1P1, TRIP11, KRT18P44, BNIP3P31, CCDC34P1, SERPINA10, IFNWP15, MTND1P31,
COL6A5, RPL30P5, CYB5AP4, DDX18P6, RP11-428P16.3, SPAG11A, CTB-152G17.4, SFPQP1, MTND2P31, CTB-20D2.1, CYP2C44, RPL35AP30, RP11-814M22.2, OR4A1P, TPST2P1, RP5-981L23.2, RP11-296L22.7, DEFB103B, OR4F5, AC013269.5, ZNF320, RP11-313I2.7, RP11-9L18.2, EIF4EBP2P1, RP11-101E5.7,
AC008173.1, ZNF254, SLC22A12, AC018712.2, ZNF646P1, RP11-318K12.1, CNTNAP3P1, ELOCP30, RPEP2, OR2Z1, MRGPRX2, RP11-986G18.3, REST, FABP5P1, CTA-326K9.1, THAP12P8, PLA2G12AP2, RP4-666O22.3, RP11-287F9.1, RP11-90K18.1, RP11-481E4.1, CNN2P7, RP11-338L22.3, RP11-589F4.2, MTATP6P14,
FAM47C, PAXBP1P1, RP11-395M19.1, SNX18P27, RP3-377O6.2, WDR48, KRT18P50, ZNF93, RP11-93K22.1, OPALIN, SUMO2P14, PSMA6P3, TLR10, EIF2AK3, MTCYBP13, FAM166AP3, C12orf42, RP11-707M1.1, CFAP95, MORC3, EI24P2, MTCO1P23, RP11-344A7.1, POLR3GP2, TAS2R9,
TMSB10P2, NUTM1, OR5D17P, ZNF124, UGT2B29P, CTD-2521M24.10, DUTP8, ZC2HC1B, CTC-507E2.2, RP11-477G18.2, CBX5P1, RP1-300I2.3, TRAV28, INTS4P1, UQCRHP4, RAB3GAP1, EPC2, SNRK, RP11-169K17.2, NEK4P2, CCDC148, CTD-2036J7.1, TUBB8P2, AC139712.2, TRAJ33,
USH2A, ZNF708, VPREB1, HIGD1AP16, TPM3P3, OR52X1P, SPATA31F2P, RP11-568J23.7, KCTD9P4, TP53TG5, RPL35AP3, RP11-157B13.13, RP11-157B13.3, RP5-1004I9.2, MTCYBP10, RPS12P21, ZNF624, HCFC2P1, RP11-787P24.2, CTD-2244C20.1, PAGE2, RP11-107P7.1, HMGB1P46, METTL24, RP11-455J15.1
